# very-low-density lipoprotein particle clearance (GO:0034447)

Organism: Mus musculus
Source: miEAA, GO Annotations indirect mature

microRNAs (7):
- mmu-miR-590-3p
- mmu-miR-297a-5p
- mmu-miR-149-5p
- mmu-miR-3067-5p
- mmu-miR-140-5p
- mmu-miR-365-3p
- mmu-miR-876-3p
